Organism: Homo sapiens
Source: miEAA, NPInter mature

microRNAs (8):
- hsa-miR-185-3p
- hsa-miR-324-3p
- hsa-miR-4306
- hsa-miR-4644
- hsa-miR-485-3p
- hsa-miR-489-3p
- hsa-miR-539-3p
- hsa-miR-7-2-3p

microRNA set: LINC00664
